# PMC6488738-mmc6.xlsx-ISL1-Target Gene ISL1

Organism: Homo sapiens
Source: Enrichr library Rummagene transcription factors
Set type: gene sets mined from supplementary tables of open-access papers
Resource: https://rummagene.com/

Genes (11):
- BAIAP2L2 (BAR/IMD domain containing adaptor protein 2 like 2)
- RORA (RAR related orphan receptor A)
- PRDM12 (PR/SET domain 12)
- NR4A3 (nuclear receptor subfamily 4 group A member 3)
- ROBO3 (roundabout guidance receptor 3)
- PBX3 (PBX homeobox 3)
- LCAT (lecithin-cholesterol acyltransferase)
- SOCS2 (suppressor of cytokine signaling 2)
- ECEL1 (endothelin converting enzyme like 1)
- SOX2 (SRY-box transcription factor 2)
- HRK (harakiri, BCL2 interacting protein)

Study: PMC6488738
